Transcription factor: DRGX (dorsal root ganglia homeobox)
Species: Homo sapiens
Database: ChEA3 tissue library, fibroblast
Content: genes co-expressed with the factor in samples of this tissue

Co-expressed genes (300):
RP11-235D19.4, RP11-277J24.1, CRYBB3, C1QBPP1, SPANXB1, AC104057.1, PPIAP10, LLPHP2, ANKRD20A10P, RP11-504P24.5, RP11-1O7.1, RP11-325L12.3, RP11-429A20.2, MARK2P9, RP11-38J22.2, PGAM1P13, RP11-547L9.1, VENTXP3, FFAR3, GCNT1P4, RP11-80F22.16, RP11-652G5.1, GJA8, NMNAT1P1, ZNF847P,
DDX39AP1, IGHV3-79, RP11-169D4.3, CDY15P, RP11-211N8.6, PRAMEF29P, RP11-520H14.1, CTD-2593A12.2, AC073091.2, OR52K1, OR11G2, IGHVIII-26-1, AC005794.1, OR1E3, OR2U1P, RP11-928F19.3, RP11-134L4.2, OR4B2P, IGHV3-63, RP11-169K19.1, RARRES2P6, RP11-632K21.6, IGHVIII-76-1, TRIM51DP, RP11-588F10.1,
RP11-43A1.1, RPS28P8, NOS2P1, MTCO1P54, IFNA14, TRBV5-7, RP11-336N8.1, RP11-511P7.4, RP1-139D8.6, RP11-308N19.5, RP11-529P9.1, DPPA5P1, RP1-73A14.2, GAPDHP16, RP11-179H18.8, VN1R74P, SOX5P1, HMGB3P16, RP11-20E23.1, AC007322.1, RP11-436P7.1, OR5H6, FXYD6P2, OR52P1, RAB28P4,
RP11-204E4.4, OR13D1, LEUTX, RP11-269M20.2, ZDHHC20P2, CD1A, TMEM207, RP11-536C10.17, ANKRD62P1, RP11-68D16.1, AC005033.6, TMEM202, RP11-383B24.3, PRY2, AGGF1P9, PRY, OR7E111P, C1DP5, NCSTNP1, NTF6B, NLRP9P1, VN1R7P, AC092162.2, RP11-428I12.1, GIMAP3P,
AC144838.3, RP11-643N23.1, RP11-75N20.2, PRAMEF32P, MTND5P4, HMHB1, CSF2RBP1, TBC1D3P3, OR5AP2, WFDC9, MRPS18CP4, RP11-80F22.8, RP11-40H19.1, RP1-69B13.2, OR11J5P, TMEM225, SLC47A1P1, RP11-676F20.2, RP11-10F11.2, RP1-261G23.4, CTBP2P3, RPL23AP56, VN2R10P, CTD-2117L12.3, IGKV1OR1-1,
RPSAP22, OR4K6P, OOSP1, RP5-874C20.6, TAAR7P, RP11-96C23.12, PRYP6, CTD-2537L20.1, COX6CP4, DEFB107B, CYP2C44, FAM25EP, RP11-690I21.3, RP11-382A18.3, USP9YP19, C3orf85, RBMY1A3P, AF241726.2, CXADRP2, AC087163.2, VN1R8P, H3P41, PRELID3BP1, OR2J1, RP11-348M3.6,
RP11-51I5.1, E2F4P1, COX6B1P6, LYZL4, RP11-109G23.1, RP11-701B6.1, KRTAP3-4P, RP11-101E19.7, RP11-191A15.1, RP11-463J7.3, XXBAC-BPGBPG34I8.1, CTD-2144E22.11, FTH1P25, CIMIP7, TRIM64DP, PSMB11, FAM218BP, IGHVII-74-1, CTD-2183H9.3, CTC-457E21.10, PDE6H, B3GALNT2P1, PRMT5P1, MUC22, RP11-136I13.2,
IGHV3-33-2, RPS3AP9, SRIP3, RP11-553L6.3, PEBP1P3, DYTN, RP11-166N6.3, PPP3R2, RBP3, ATP5MGP5, RNASE12, RP11-148O7.2, PSMC1P6, RP11-114H7.2, PCDHA14, RP11-183E9.2, HSF5, RP11-296C13.1, HMGN1P11, CT476828.11, CT476828.22, RP13-492C18.2, RP4-576H24.2, HIGD1AP12, RP5-964H19.4,
VN1R70P, RNASEH1P2, CTD-2535P7.2, ATP5MGP7, AC087499.7, RP11-123M21.2, MED15P7, FAM197Y6, FAM90A28P, CYCTP, SCGB1A1, RP11-460B17.1, OR51B2, SALL4P7, PHB1P1, TRIM49D1, SPMIP7, DEFB108B, HMGB3P27, RP11-517B11.6, RP11-696N14.3, CTD-3105H18.5, SSX14P, RP11-280K24.6, LELP1,
SIGLEC17P, FRG2JP, CTD-2593A12.3, KRT36, RP11-44I10.5, KRTAP25-1, RP11-536C10.22, AMMECR1LP1, WFDC10A, LILRP2, OR5M14P, CTD-2535P7.1, RP11-528A10.1, DEFB107A, OR4A11P, IGKV2-29, RP11-142C4.4, CH17-78J1.1, RP11-841C19.4, CTD-2089O24.2, LLPAC-136A2.1, HNRNPRP2, RP11-600G3.1, RP11-643N23.2, RPS20P31,
PYDC1, IGHV3-30-2, RP11-223J15.2, GYG1P3, TKTL1, OR8K1, OR5BP1P, C12orf42, RP11-231E6.3, AC010141.8, ABCB11, NPPA, RP11-219H23.1, IGKV2D-19, LL0XNC01-220B11.1, RP4-717M23.2, OR8K4P, AC018696.1, MTND1P6, RP11-420O16.2, CTC-523E23.10, SLC28A1, CCND3P1, GOLGA6C, RP11-31H5.1,
AC017035.2, CTD-2206N4.5, RP11-544M22.3, RP11-216L13.21, VN1R12P, ATP5MC1P7, RP6-159A1.2, CARS1P1, RSL24D1P3, MTND1P27, RP11-288C17.1, DMP1, DEFB103B, CH17-124M20.1, RP11-747H7.1, USP9YP29, KRT8P18, KRT8P48, RP11-632K21.7, RBMY2XP, RP11-163O19.10, RP1-97D16.1, DMRTC2, PSMD12P1, ASS1P10
